Gene set: PMC6349186-JCMM-23-967-s001.xls-MI-related Subpathways-Path 04010 2 MITF
Species: Homo sapiens
Database: Enrichr library Rummagene transcription factors
Study: PMC6349186
Set type: gene sets mined from supplementary tables of open-access papers
Resource: https://rummagene.com/

Genes (56):
- ROCK1 (Rho associated coiled-coil containing protein kinase 1)
- PDE7A (phosphodiesterase 7A)
- ITPR1 (inositol 1,4,5-trisphosphate receptor type 1)
- MET (MET proto-oncogene, receptor tyrosine kinase)
- CCR7 (C-C motif chemokine receptor 7)
- IL6ST (interleukin 6 cytokine family signal transducer)
- MAP3K14 (mitogen-activated protein kinase kinase kinase 14)
- MKNK2 (MAPK interacting serine/threonine kinase 2)
- TGFBR2 (transforming growth factor beta receptor 2)
- MAP4K4 (mitogen-activated protein kinase kinase kinase kinase 4)
- RPS6KA3 (ribosomal protein S6 kinase A3)
- MAP3K5 (mitogen-activated protein kinase kinase kinase 5)
- RAP1A (RAP1A, member of RAS oncogene family)
- MAP3K7 (mitogen-activated protein kinase kinase kinase 7)
- RAP1BL (RAP1B like (pseudogene))
- CCNE2 (cyclin E2)
- PPM1B (protein phosphatase, Mg2+/Mn2+ dependent 1B)
- MAP3K3 (mitogen-activated protein kinase kinase kinase 3)
- MAP3K1 (mitogen-activated protein kinase kinase kinase 1)
- POLE3 (DNA polymerase epsilon 3, accessory subunit)
- ITGB8 (integrin subunit beta 8)
- AKT3 (AKT serine/threonine kinase 3)
- PPM1A (protein phosphatase, Mg2+/Mn2+ dependent 1A)
- SOCS4 (suppressor of cytokine signaling 4)
- EP300 (EP300 lysine acetyltransferase)
- MAPK9 (mitogen-activated protein kinase 9)
- SOS1 (SOS Ras/Rac guanine nucleotide exchange factor 1)
- PPP1R12A (protein phosphatase 1 regulatory subunit 12A)
- RAP1B (RAP1B, member of RAS oncogene family)
- RAPGEF2 (Rap guanine nucleotide exchange factor 2)
- RBL2 (RB transcriptional corepressor like 2)
- SLK (STE20 like kinase)
- HK1 (hexokinase 1)
- CAMK2D (calcium/calmodulin dependent protein kinase II delta)
- PIP4K2A (phosphatidylinositol-5-phosphate 4-kinase type 2 alpha)
- CDC27 (cell division cycle 27)
- MSN (moesin)
- ELK4 (ETS transcription factor ELK4)
- RPS6KA4 (ribosomal protein S6 kinase A4)
- ITGA2 (integrin subunit alpha 2)
- SYNJ1 (synaptojanin 1)
- AK2 (adenylate kinase 2)
- ITPKB (inositol-trisphosphate 3-kinase B)
- JUN (Jun proto-oncogene, AP-1 transcription factor subunit)
- MAP3K8 (mitogen-activated protein kinase kinase kinase 8)
- ITGB3 (integrin subunit beta 3)
- SMAD7 (SMAD family member 7)
- AKT1 (AKT serine/threonine kinase 1)
- PDE7B (phosphodiesterase 7B)
- PPP3R1 (protein phosphatase 3 regulatory subunit B, alpha)
- PRKAR1A (protein kinase cAMP-dependent type I regulatory subunit alpha)
- PPP3CB (protein phosphatase 3 catalytic subunit beta)
- ALDOC (aldolase, fructose-bisphosphate C)
- RPS6KA5 (ribosomal protein S6 kinase A5)
- YWHAQ (tyrosine 3-monooxygenase/tryptophan 5-monooxygenase activation protein theta)
- PRKACB (protein kinase cAMP-activated catalytic subunit beta)
